Organism: Homo sapiens
Source: LncTarD

Positively regulated targets (2):
- IL6 (interleukin 6): Renal cell carcinoma, sorafenib tolerance(+); Polycystic ovary syndrome, apoptosis process(+); PMID 27841868, 31999854
- STAT3 (signal transducer and activator of transcription 3): Renal cell carcinoma, sorafenib tolerance(+); PMID 27841868

Regulator (lncRNA or gene): LNCSRLR (lncRNA sorafenib resistance in renal cell carcinoma associated)
